FOXB1 human tf ARCHS4 coexpression
Homo sapiens, Enrichr library ARCHS4 TFs Coexp

Set type: genes whose expression correlates most with the named gene across public RNA-seq samples
Resource: http://amp.pharm.mssm.edu/archs4

Genes (299):
ATP5MC2, COX7A2, FKRP, PRTG, PDCL, CA14, ARL4A, THYN1, FKBP7, RPL11, POU3F1, RPL35, FMO9P, ING1, RP4-613B23.5, TMSB15B, CCDC51, RPL21, RPS27, CYP51A1P2, RPLP1, SOX9, RPL27A, NDUFS4, SLC19A4P,
SDK2, RBIS, SNRPB2, SSR4P1, RPL31, GCNT1P1, ZNF490, WBP11P1, TCEA1P4, HIKESHI, ZNF765, AC009413.2, SNRPG, U2AF1, C1orf54, GCSH, MTCO1P17, AC136612.1, CDKL1, MTCO3P12, AC008686.1, FOXD4L4, SPDYE14, SNRPF, RPL7,
SUMO2P4, ZNF283, SF3B6, TATDN1, RP11-371E8.4, SPACA9, SPECC1L-ADORA2A, ATP5MJ, TMEM258, AL672296.1, ZNF503, CLCN2, ZNF462, AC005822.1, RPL22, RPL34, BEX3, RP11-274B21.4, ETFB, SNRPD2, COX6C, NDUFA11, GTF2H2C, RPL18, RP11-229P13.2,
STEEP1, NAA35, NPM1P11, RPLP2, UPF3B, TOX3, RPL37, SOX2, COX7C, PMS2P4, FTLP10, POLR1H, RPL17, ZNF713, SP5, SALL1, ZNF625-ZNF20, RPL9, WNT7A, ROMO1, POLR2H, SRP14, ALDH7A1, CCNB1IP1, FOXA2,
SNRPEP10, ADAM3A, NRM, YTHDF2P1, NPM1P52, IFTAP, SEM1, RPS3A, DYNLT2B, CENPV, RP11-841C19.1, UBA52, ERP29P1, SPSB4, ITGB3BP, RPL13A, RNASEH2A, MRPS21, SSMEM1, RAC1P5, TJAP1, HSPE1, LSM5, LMX1A, RPS3,
NDUFA6, PTCH1, RP11-624D20.1, RP11-36C20.1, EMC3-AS1, SUMO2, TRIM5, NDUFA13, UQCRH, SLC2A1, RPL17P19, FAM162A, TMEM132C, HMGN2P4, CNIH4, RP11-296A18.5, TRIM72, RP11-864I4.1, RPLP0, RBMS1P1, CTD-2616J11.11, UQCR10, RPL41, AC010150.1, TRIM33,
FZD3, FANCD2, SNRPD1, PCLAF, TMSB15A, RND2, DGUOK, RPL6, TMEM256, OST4, DMBX1, GEMIN6, POLR2F, ZNF788P, SNRPE, RPL14P1, UBL5, COX6B2, RPL37A, SOX21, CECR2, AC111200.2, U2SURP, HILPDA, CRYBB2P1,
BRD7P2, RPL35A, ANAPC11, AC112229.1, KNCN, SMIM26, MYL6B, RPL36, PLA2G2C, UBE3D, OXA1L, PYGO1, RP5-994D16.11, NDUFA2, CHCHD3, RPS15, BRK1, RP11-196G11.1, POLR2I, CIMAP1C, ZNF726, ARL6IP1P2, COMMD6, CKS2, PPT2-EGFL8,
TUBB2BP1, RP11-298C3.2, TCF7L1, CH17-260O16.1, DDX50P1, RP3-514P16.1, MICOS10P2, WDR54, TRMT112, RPS14, AICDA, ELOB, POU3F4, RP11-1036F1.1, NDUFA12, MRPL33, SULT1C2, KLF2P2, RP11-779O18.2, COXFA4, RP11-382D8.5, CLEC19A, PFDN4, RNF141, VANGL2,
EIF3FP1, RPL39, AS3MT, ANAPC1P1, ANKRD36BP1, RPL15, MSH5, KRT18P59, RPL30, MND1, TOMM7, BANF1, ATP5MF, RFTN1P1, ANKRD20A7P, LINC02210, MSANTD4, CYLC2, RPL36A, RPL32, POLR2G, SHH, KB-1980E6.2, AUTS2, ANP32B,
RRM2P2, IFI27L2, RPS20, EEF1A1P2, RPS4Y1, GPR173, KNOP1, RAB13, AC098614.2, OTX2, FAU, BBIP1, SLC51A, ICA1L, CHCHD5, NDUFS5, RPS27L, RP11-10G12.2, CRYZL1, ZNF738, RP4-612C19.1, NAALAD2, PMS2P1, RBX1, HMGB2,
RPSAP46, HES1, RPS28, ZNF557, HDIP1, RPS19, ATP5MF-PTCD1, PFDN5, TIMM17B, YBX1P1, NACAP2, RPS25, SEPTIN10P1, NDUFC1, COX6B1, NDUFA3, NDUFB4, NDUFB3, IGDCC3, RPL23A, H4C3, RPL6P2, TMA7, LSM6
